# TCFAP2C 20176728 ChIP-ChIP TROPHOBLAST STEM CELLS Mouse

Organism: Mus musculus
Source: Enrichr library ChEA 2022
Set type: target genes near binding peaks of a transcription factor in ChIP experiments
Resource: https://maayanlab.cloud/chea3/

Genes (1980):
Aatf, Abca7, Abcb8, Abcc10, Abcc3, Abcc4, Abcf3, Abhd10, Abhd11, Abhd6, Ablim1, Abr, Acad9, Acadl, Acadm, Acbd4, Acbd5, Acin1, Acot8, Acp2, Acp5, Actb, Actg1, Actl6a, Actn2,
Actr1a, Actr2, Acy1, Adam10, Adam12, Adam19, Adamts10, Adamts16, Adamts8, Adpgk, Aebp1, Aff4, Afg2a, Afmid, Aftph, Agrp, Ahctf1, Ahcy, Akap1, Akap8, Akt1, Akt1s1, Alad, Aldh1a3, Aldh7a1,
Alg12, Alg14, Alk, Alkbh2, Alkbh6, Alpk3, Amd1, Anapc10, Anapc11, Angel2, Ank1, Ank3, Ankfy1, Ankrd10, Ankrd17, Ankrd24, Ankrd39, Ankrd46, Ankrd50, Anks3, Anln, Anp32b, Anxa11, Anxa2, Anxa5,
Anxa7, Aox1, Ap1s1, Ap1s2, Apba1, Apba3, Apbb2, Apex1, Api5, Aplp2, Apoe, Appbp2, Aqp4, Aqp9, Arf1, Arfgap1, Arhgap12, Arhgap17, Arhgap19, Arhgap28, Arhgap29, Arhgap30, Arhgap8, Arhgdia, Arhgdig,
Arhgef12, Arhgef18, Arid3b, Arid4b, Arid5a, Arid5b, Arih2, Arl13b, Arl15, Arl3, Arl4c, Arl6ip5, Armc7, Arpc1a, Arpc1b, Arpc5, Arrb2, Arsi, Dok1, Arv1, Arvcf, Asb8, Ascl1, Asgr2, Bnc1,
Asph, Asphd2, Aspscr1, Asrgl1, Atad3a, Atf2, Atf7, Atg16l1, Atg5, Atn1, Atox1, Atp1a1, Atp1b3, Atp2b4, Atp6v0a1, Atp6v1f, Atp8b1, Aurka, Axin1, Axin2, Azin1, B3galnt2, B3gnt2, B3gnt7, B4galnt1,
B4galt1, B4galt5, B4galt6, Bag1, Bag2, Bag4, Bahd1, Baiap2, Bambi, Barx1, Baz2a, Bbc3, Bcar1, Bcar3, Bcas2, Bcas3, Bcat2, Bcl10, Bcl11a, Bcl2, Bcl2l11, Bcl2l2, Bcl6, Bcl7a, Bcl7c,
Bcl9l, Bcor, Bet1l, Birc2, Blnk, Bmp1, Bmp2k, Bmp4, Bmp8b, Bmpr1a, Bnip1, Bnip2, Bnip3l, Bop1, Bpnt1, Brd1, Brd2, Brd3, Brd4, Brf1, Brms1, Brms1l, Brpf1, Brwd1, Bspry, Btg1,
Btg3, C1ql4, Cab39l, Cables1, Cables2, Hpca, Cacna1b, Cacna1d, Cacna2d2, Cacna2d3, Cald1, Calm1, Calu, Camkk1, Camta2, Canx, Capn2, Carhsp1, Carm1, Casc3, Caskin2, Casp2, Casp3, Casp7, Cbll1,
Cbln3, Cbx4, Cbx6, Cbx8, Ccdc117, Ccdc12, Ccdc120, Ccdc122, Ccdc124, Ccdc126, Ccdc42, Ccdc77, Ccm2, Ccna2, Ccnf, Ccni, Ccnk, Ccnl2, Ccpg1, Cct6a, Cct6b, Cct7, Cd164, Cd47, Cd6,
Cd96, Cdc25c, Cdc37, Cdc42bpb, Cdc42ep1, Cdc50b, Cdc6, Cdc7, Cdc73, Cdca3, Cdca7, Cdh1, Cdh22, Cdh3, Cdipt, Cdk2ap1, Cdk6, Cdk9, Cdkl3, Cdkn1b, Cdkn1c, Cdo1, Cds1, Cdv3, Cdyl,
Cdyl2, Cebpg, Cenpa, Cenpi, Cenpp, Cep135, Cep55, Cep68, Cga, Cggbp1, Chaf1a, Chchd5, Chgb, Chi3l1, Chka, Chordc1, Chrdl2, Chrnb3, Chst12, Chst2, Chuk, Cib1, Cic, Cideb, Cirbp,
Cish, Ciz1, Cks2, Clcf1, Clcn2, Cldn11, Cldn3, Cldn7, Clic1, Clic4, Clic6, Clk2, Clk4, Cln6, Clta, Clybl, Cmtm1, Cmtm5, Cmtm6, Cmtm7, Cnbp, Cnga4, Cnksr3, Cnnm2, Cnnm3,
Cnot6l, Cnot8, Cnr2, Coasy, Cobll1, Cog3, Col16a1, Col18a1, Col25a1, Col4a1, Col4a2, Commd10, Commd3, Copg2, Cops5, Cops8, Copz2, Coq7, Coro1c, Coro7, Cox4i1, Cox5a, Cox6a1, Cox7a2, Cpeb2,
Cpne3, Cpsf2, Cpt1a, Crcp, Creb3l2, Creb5, Creg1, Creld2, Crh, Crip1, Crip2, Crls1, Cryba2, Cryba4, Cs, Csf1r, Csnk1e, Csrp1, Ctbp2, Ctdsp2, Ctdspl, Ctf1, Ctnna1, Ctps2, Ctsb,
Ctso, Cttnbp2nl, Cuedc1, Cul4b, Cxadr, Cxxc4, Cxxc5, Cyb5r3, Cyfip2, Cyld, Cpn1, Cyp1b1, Cyp46a1, Dab2ip, Dach1, Dact2, Dad1, Dag1, Dapk1, Daxx, Dbt, Dcakd, Dcbld1, Dclre1b, Dcp1a,
Dctd, Dctn2, Dcun1d5, Ddah1, Ddb1, Ddb2, Ddc, Ddit4, Ddr1, Ddx17, Ddx5, Ddx54, Ddx55, Ddx59, Dennd2a, Dennd4b, Depdc7, Derl2, Derl3, Des, Det1, Dgcr2, Dgcr6, Dgka, Dhx30,
Dhx34, Dido1, Dimt1, Dap3, Dlx3, Dmrt1, Dmtn, Dnaaf19, Dnaja1, Dnaja2, Dnajb1, Dnajc14, Dnase1l3, Dnmt3b, Dnttip1, Dock1, Dock2, Dock4, Dpagt1, Dph2, Dpm1, Dpp3, Dpy19l3, Dr1, Dsg2,
Dstn, Dtnbp1, Dtwd2, Dtx2, Dtymk, Dus3l, Dusp12, DUSP13, Dusp14, Dusp6, Dusp7, Dusp8, Dut, Dvl3, Dynll1, Dysf, E2f5, E2f8, Eaf2, Ebf2, Ece2, Ech1, Edar, Edem1, Edf1,
Eed, Eef1d, Eef1g, Eefsec, Efemp2, Efna1, Efna3, Efna4, Efs, Egln1, Egr3, Ehd1, Ehhadh, Ehmt2, Eid2, Eif1b, Eif2ak3, Eif4e3, Eif4ebp1, Eif4enif1, Eif4g1, Eif4g3, Eif5, Elf1, Elf2,
Elf5, Elk4, Elmod1, Elovl1, Elovl5, Elovl6, Emb, Eml3, Enc1, Endod1, Enpp7, Ep300, Hlf, Epb41l1, Epb41l5, Epha2, Epha4, Epn2, Eps8l2, Eral1, Erbb3, Erc1, Erg, Ergic2, Ern1,
Erp29, Errfi1, Etf1, Ethe1, Etnk2, Etv4, Evl, Ewsr1, Exoc4, Exoc5, Exoc7, Exosc2, Exosc4, Ext1, Ext2, Ezh2, F11r, F12, Fabp3, Fabp5, Fadd, Fads1, Fads2, Fads3, Faf1,
Fah, Farp1, Fbxl14, Fbxl15, Fbxl19, Fbxl3, Fbxo16, Fbxo17, Fbxo2, Fbxo21, Fbxo25, Fbxo36, Fbxo44, Fbxo6, Fbxw2, Fcho1, Fcho2, Fchsd2, Fdft1, Fem1a, Fgf5, Fgfr1, Fgfr2, Fgfr4, Fgfrl1,
Fhl2, Fignl1, Fis1, Fkbp2, Fkbp3, Flot2, Fmnl3, Fmr1, Fn1, Fnbp1, Fnbp4, Fndc3a, Fndc5, Fnta, Folr1, Foxa3, Foxd1, Foxh1, Foxj1, Foxl1, Foxp4, Fras1, Frem2, Frs2, Fstl3,
Fth1, Fubp3, Fuca1, FUT10, Fxn, Fzr1, G3bp2, Gab2, Gabarap, Gabarapl1, Gabarapl2, Gad1, Gadd45gip1, Galc, Galns, Galnt10, Gata3, Gata4, Gata6, Gatad2a, Gcdh, Gclc, Gcm1, Gcnt2, Gdf10,
Gdpd1, Gemin4, Gemin5, Gfer, Ggta1, Ghrh, Gipc2, Gipc3, Git2, Gja3, Gjb3, Gjb4, Gjb5, Glce, Glis3, Glo1, Gls2, Glt1d1, Glt8d2, Glud1, Gmds, Gmfb, Gmfg, Gmpr2, Gna11,
Gna13, Gnai2, Gnaq, Gnas, Gnb2, Gng10, Gng12, Gng7, Gnl2, Gnmt, Golga7, Gosr1, Gosr2, Got1, Gpd1, Gpr153, Gpr180, Gpr3, Gprc5a, Gprc5c, Gpx1, Gpx4, Gpx7, Gramd1a, Gramd1b,
Grb2, Grb7, Grhl1, Grhl2, Grhl3, Grid1, Gripap1, Grn, Grtp1, Gspt1, Gstk1, Gtf2a1, Gtf2i, Gtpbp10, Gtpbp2, Gtpbp3, Gsr, Gzf1, H6pd, Hadhb, Hand1, Hax1, Hbegf, Hdac6, Hdgf,
Hdlbp, Heatr3, Hemk1, Herc2, Herpud2, Hes1, Hes7, Hey1, Hey2, Hic1, Hic2, Higd2a, Hint1, Hip1, Hipk1, Hk2, Hmbs, Hmga1, Hmgcl, Hmgn1, Homez, Hook2, Hoxa13, Hoxa2, Hoxa3,
Hoxb6, Hoxd1, Hoxd8, Hoxd9, Hpcal4, Hps4, Hps6, Hs3st3b1, Hs6st1, Hs6st3, Hsd17b1, Hsp90aa1, Hspa8, Hspa9, Hspb1, Hspbap1, Htra1, Htra2, Hunk, Hus1, Hyal1, Hyal2, Dap, Ica1, Id1,
Id2, Idh2, Ifnar1, Ifngr1, Ift140, Ift52, Ift54, Ift56, Ift81, Igf2bp1, Imp3, Igfbp5, Igsf3, Igsf8, Igsf9, Ikzf2, Il13, Il17rb, Il17rd, Il25, Il27ra, Il6st, Ilf3, Ilk, Immt,
Impa1, Incenp, Ing1, Ing5, Inhbb, Inpp1, Inppl1, Rif1, Ints10, Ints3, Ints5, Ints6, Ints8, Invs, Iqcb1, Iqgap1, Irak1bp1, Ireb2, Irf1, Irf2, Irx4, Isl2, Islr2, Itfg2, Itga3,
Itga7, Itgb4, Itgb5, Itpa, Itpk1, Itpr1, Itpr3, Ivns1abp, Jag2, Jakmip1, Jam2, Jarid2, Jph1, Junb, Jup, Kazald1, Kcnh6, Kcnj2, Kcnj4, Kcnk13, Kcnmb4, Kcnn1, Kcnt1, Kctd10, Kctd11,
Kctd15, Kctd6, Kctd7, Kctd9, Kdelr3, Kdr, Keap1, Kif13a, Kif1b, Kif21a, Kif23, Kif24, Kif3a, Kifc1, Kin, Klc2, Klf16, Klf5, Klf6, Klf7, Klf9, Klhdc2, Klhdc8a, Klhl21, Klhl22,
Klhl26, Klk7, Kndc1, Kpna1, Kpna2, Kpna4, Kpnb1, Kptn, Krt18, Krt19, Krt33a, Krt8, Krt9, Krtap5-1, Krtcap2, Ksr1, Ktn1, L3mbtl2, Lage3, Lamb2, Lamc1, Laptm4b, Larp7, Lasp1, Lbr,
Ldb1, Ldlrap1, Leprot, Letm1, Lgals1, Lgals3, Lgmn, Lhfpl2, Lhx9, Lif, Lifr, Lig4, Limd1, Limk2, Lims1, Lin28b, Lipe, Liph, Litaf, Lmbr1, Lmbr1l, Lmcd1, Lnpep, Lnx1, Lonp2, Loxl3,
Lpin2, Lpp, Lrig2, Lrig3, Lrp1, Lrp11, Lrp4, Lrrc1, Lrrc23, Lrrc58, Lrrc61, Lrrc8b, Lrrc8d, Lrrk1, Lsm14b, Lsm3, Lsm5, Lsm6, Lsm8, Lsr, Ltbr, Ltc4s, Ltv1, Luc7l, Luc7l2,
Ly6e, Lyrm2, Lyrm4, Lzts2, Mad1l1, Madcam1, Madd, Maea, Mafk, Mageb3, Maged1, Bap1, Man1c1, Man2a2, Map1lc3a, Map1lc3b, Map2k1, Map2k3, Map2k7, Map3k1, Map3k14, Map3k3, Map3k6, Map3k8, Map4k1,
Map4k4, Map4k5, Mapk1, Mapk3, Mapk6, Mapk9, Mapkapk3, Marcks, Marcksl1, Marveld3, Mast2, Matr3, Max, Maz, Mbnl2, Mbtps1, Mccc2, Mcl1, Mcm4, Mcm8, Mdm4, Mea1, Med11, Med8, Mef2a,
Mef2d, Meis1, Metap1, Metrnl, Mettl3, Mfge8, Mfn2, Mga, Mgat4a, Mgat4b, Mgat5, Mgrn1, Mib2, Mical1, Mid1, Mid1ip1, Midn, Mier3, Minpp1, Mkln1, Mkx, Mlana, Mlh1, Mllt10, Mllt6,
Mlxip, Mmd, Mmp11, Mmp17, Moap1, Mgat1, Mon2, Morf4l1, Mov10, Moxd1, Mpdu1, Mpp3, Mppe1, Mras, Mreg, Mrfap1, Mrm1, Mrpl14, Mrpl40, Mrpl45, Mrpl47, Mrpl52, Mrps16, Mrps17, Mrps18b,
Mrps23, Mrps5, Msh2, Msrb3, Msx1, Mta3, Mtch1, Psap, Mtg1, Mthfd1l, Mtmr6, Mtmr9, Mtnr1a, Mtus1, Muc1, Mxd1, Myb, Mybl2, Mycn, Myef2, Myh10, Myl2, Myl6b, Mylip, Myo10, Myo1g,
Myoz3, Myrip, Nab2, Nanos3, Nans, Napg, Ncaph2, Nck1, Ncoa2, Ncoa5, Ncor1, Ncor2, Nde1, Ndel1, Ndfip1, Ndfip2, Drg1, Ndufa5, Ndufc2, Ndufs6, Necap2, Nedd8, Nefl, Nek2, Nek3,
Nek8, Nek9, Neo1, Nf1, Nfatc1, Nrf1, Nfe2l2, Nfe2l3, Nfil3, Nfkbia, Nfkbiz, Nfx1, Ngef, Nhsl1, Nin, Nipa1, Nipa2, Nipbl, Nipsnap3a, Nisch, Nkx2-3, Nkx2-6, Nkx6-2, Nlgn1, Nmral1,
Nnt, Nol10, Nol11, Myc, Notch1, Notch3, Notch4, Nova2, Noxo1, Npc1, Nphs2, Npnt, Nppb, Npy, Nr4a1, Nr4a3, Nr6a1, Nrbf2, Nrm, Nrp2, Nrsn1, Nrxn2, Nsfl1c, Nsmce1, Nt5dc2,
Nt5e, Ntn4, Nuak1, Nuak2, Nub1, Nudt16, Nudt2, Nudt4, Nup133, Nup153, Nup160, Nup210, Nup50, Nxph4, Oat, Oaz2, Ocel1, Ocln, Ocm, Odc1, Ogfod2, Onecut2, Optn, Id3, Ormdl3,
Osbpl3, Osgepl1, Osgin1, Otud6b, Otud7b, Otx2, Ovol2, Oxct1, P2rx4, P2ry6, Pabpc4, Pabpn1, Pacs1, Pacsin1, Pacsin3, Paics, Pak2, Pak6, Pam, Pank1, Pank3, Paqr5, Paqr7, Pard3, Pard6b,
Pard6g, Parp11, Parp14, Parp3, Parva, Patz1, Pax6, Paxip1, Pcbp4, Pccb, Pcdh1, Pcdhgc3, Pcgf2, Pcgf5, Pck2, Pcmt1, Pcnt, Pcolce, Pcsk7, Pcyox1l, Pcyt2, Pdcd4, Pdcd5, Pdcd6ip, Pde4a,
Pde4dip, Pde6c, Pdgfa, Pdgfra, Pdgfrb, Pdlim1, Pdpn, Pdrg1, Pdss2, Pea15a, Pebp1, Per1, Per2, Perp, Pex11b, Pex14, Pex5, Pfdn1, Pfkfb2, Pfkl, Pgm1, Pgrmc1, Pgs1, Phactr1, Phactr4,
Phc1, Phc2, Phf12, Phf13, Phf19, Phka1, Phtf1, Pias3, Picalm, Pign, Pigt, Pigv, Pigw, Pik3c2a, Pik3cb, Pik3r2, Pim1, Pitpnb, Pitpnc1, Pkd2l1, Pkdrej, Pkn1, Pkn2, Pkp2, Pla2g1b,
Pla2g6, Plat, Plcd3, Pld2, Pld5, Plekha2, Plekha3, Plekha7, Plekhb2, Plekhf1, Plekhg3, Plekhm1, Plod1, Plp2, Plvap, Plxnd1, Pml, Pmm2, Pnkd, Pnkp, Pnma1, Pnn, Pnp, Pnpt1, Pnrc1,
Pogk, Pold3, Pole, Polg, Polg2, Polh, Rbp4, Polr2f, Polr2h, Polr2k, Polr3k, Pomgnt1, Pop5, Pou2f1, Pou3f1, Ppard, Ppia, Ppm1d, Ppm1g, Ppm1j, Ppm1l, Ppp1cc, Ppp1r13l, Ppp1r14a, Ppp1r14b,
Ppp1r3c, Ppp1r7, Ppp1r8, Ppp1r9a, Ppp1r9b, Ppp2ca, Ppp2r5c, Ppp3cc, Prcp, Prdm16, Prdm4, Prdx3, Prdx6, Mbp, Prkaa1, Prkab1, Prkar2b, Prkce, Prkrip1, Prmt2, Prpf3, Prpf6, Prps1, Prpsap2, Prr7,
Prrg2, Prss23, Cap1, Psen1, Psip1, Psmb6, Psmc1, Psmd10, Psmd12, Psmd3, Psmd8, Psme3, Psme4, Pspc1, Pstk, Ptbp2, Ptdss2, Ptges, Ptges3, Ptk2, Ptk2b, Ptma, Ptp4a1, Ptp4a2, Ptpn13,
Ptpn21, Ptpn3, Ptpn6, Ptpre, Ptprt, Ptpru, Pttg1ip, Pus7, Pmp22, Pxmp2, Pygb, Pygo2, Qrich2, Rab11fip4, Rab17, Rab18, Rab20, Rab25, Rab31, Rab36, Rab40c, Rab4b, Rab5b, Rabep1, Rabepk, Rabggta,
Rabif, Rac1, Rac2, Rad17, Rad18, Rad21, Rad23b, Rad52, Raf1, Rala, Ralbp1, Ralgds, Ralgps1, Raly, Ramp3, Ran, Rap2a, Rapgef1, Rarg, Rasef, Rassf1, Rassf3, Rb1, Rbak, Rbbp7,
Rbm14, Rbm38, Rbm39, Rbm4b, Rbms1, Rcbtb2, Rcc1, Rcn2, Rdx, Reep3, Reep4, Reep6, Rel, Reps1, Rer1, Rest, Rev3l, Rexo1, Rfc5, Rffl, Rfx3, Rgl1, Rgl3, Rgs10, Rgs3,
Rhbdd3, Rhbdf1, Rhoa, Rhobtb2, Rhobtb3, Rhod, Rhof, Rhog, Rhov, Rassf4, Rin2, Ripk1, Rnase4, Rnaseh2b, Rnd2, Rnf103, Rnf11, Rnf126, Rnf128, Zfp36, Rnf149, Rnf2, Rnf31, Rnf4, Rnf44, Rnf7,
Rnpep, Rnpepl1, Robo4, Rock2, Ror1, Rpain, Rpap1, Rpia, Rpl27a, Rpl31, Rpl35, Rpl38, Rpl6, Rpl8, Rplp1, Rps11, Rps18, Rps21, Rps27a, Rps3a1, Rps6ka1, Rps6ka2, Rps6ka5, Rps6kb1, Rps6kb2,
Rps6kl1, Rraga, Rragc, Rras, Rtn2, Rtn4ip1, Runx1, Rusc2, Ruvbl1, Rxfp2, Rybp, S100a13, S100a3, S100a6, Cabp1, S100pbp, Saa1, Sall1, Sall3, Sall4, Samd10, Samd8, Sap18, Sash1, Saxo6,
Sbsn, Scamp1, Scamp4, Scand1, Scap, Scara5, Sccpdh, Scmh1, Scn8a, Sdc4, Sdccag8, Sdf2l1, Sdhc, Sdhd, Sec14l1, Sec14l2, Sec22a, Sec23a, Sec23b, Sec24a, Sec24b, Secisbp2, Seh1l, Selenbp1, Sema3b,
Sema4b, Sema4g, Serf2, Serpine2, Sertad2, Sertad3, Sesn2, Sf3b1, Sf3b3, Sf3b5, Sfmbt2, Sfxn3, Sfxn5, Sgcb, Sgta, Sh3bgr, Sh3bp1, Sh3bp2, Sh3bp4, Sh3bp5l, Sh3gl1, Sh3pxd2b, Sharpin, Shmt1, Shq1,
Shroom3, Sigirr, Sin3a, Skil, Slain2, Slamf8, Slbp, Slc12a4, Slc16a1, Slc16a10, Slc16a13, Slc16a4, Slc16a6, Slc19a2, Slc22a17, Slc22a5, Slc23a2, Slc25a11, Slc25a13, Slc25a19, Slc25a20, Slc25a28, Slc25a32, Slc25a35, Slc25a36,
Slc25a39, Slc26a11, Slc26a2, Slc26a8, Slc28a3, Slc29a1, Slc29a2, Slc29a3, Slc2a1, Slc2a5, Slc2a6, Slc30a2, Slc30a3, Slc30a6, Slc30a9, Slc35a3, Slc35b1, Slc35b3, Slc35d1, Slc38a2, Slc38a4, Slc39a14, Slc39a4, Slc3a2, Slc40a1,
Slc41a1, Slc44a1, Slc44a2, Slc44a3, Slc45a4, Slc67a1, Slc6a4, Slc7a6, Slc7a7, Slc7a8, Slc9a8, Slco2a1, Slitrk5, Slk, Sltm, Smad4, Smad6, Smap1, Smc3, Smc4, Smc5, Smg6, Smg7, Smpd3, Smtn,
Smug1, Smurf2, Snai1, Snap29, Snap91, Snapc3, Sned1, Snf8, Snn, Snrk, Snrpd2, Snx17, Snx2, Snx22, Snx24, Snx3, Snx9, Sod1, Sorbs1, Sorl1, Sos1, Sost, Sox13, Sox15, Sox21,
Sox8, Sox9, Spag9, Spata1, Spata7, Spats2, Speg, Sphk1, Sphk2, Spock3, Spop, Sppl3, Spred1, Spred2, Spry2, Spryd4, Spsb4, Src, Srebf1, Srebf2, Srf, Srprb, Srrm1, Ss18l1, Ssbp3,
Ssrp1, St13, St6galnac2, St6galnac4, Stag1, Stam, Stam2, Stard10, Stard13, Stard8, Stat1, Stat3, Stat5a, Steap1, Steap3, Stk24, Stk3, Strn, Strn3, Strn4, Stt3b, Stx3, Stxbp1, Stxbp2, Stxbp6,
Sub1, Sugt1, Sulf2, Sumf1, Sumo1, Supt16, Supv3l1, Surf6, Svil, Syce2, Sync, Syt11, Syt14, Syt17, Syt7, Tacc3, Taf15, Taf1c, Taf5l, Tagln2, Tanc1, Tarbp2, Tardbp, Tbc1d23, Tbcd,
Tbce, Tbk1, Tbkbp1, Tbl1xr1, Tbpl1, Tbrg1, Tbrg4, Tbx15, Tbx18, Tbx20, Tcf20, Tcf7l2, Tead2, Tead4, Telo2, Terf2, Tert, Tesk2, Tex19.1, Tfam, Tfb1m, Tfg, Tfip11, Tgfbr1, Tgif2,
Tgm2, Thbd, Thbs4, Thnsl1, Thyn1, Tigd4, Timm44, Tinf2, Tjap1, Tjp1, Tjp2, Tk2, Tkt, Tle4, Tlr2, Tm2d1, Tm2d3, Tm9sf1, Tm9sf2, Tmcc3, Tmed1, Tmed5, Tmeff1, Tmem102, Tmem108,
Tmem109, Tmem115, Tmem119, Tmem143, Tmem161b, Tmem37, Tmem40, Tmem42, Tmem50a, Tmem59, Tmem80, Tmem97, Tmem98, Tmod3, Tmpo, Tmub1, Tnfaip1, Tnfaip8l1, Tnpo1, Tnpo2, Tnrc6a, Tns4, Tob1, Tob2, Tomm34,
Tomm40, Top1mt, Top3b, Lcp1, Tpcn1, Tpd52, Tpst1, Tpst2, Tpt1, Tra2a, Trabd, Traf3, Traf3ip2, Traf4, Trappc3, Trappc5, Trerf1, Trib1, Trim11, Trim25, Trim33, Trim44, Trim58, Trip10, Trpm1,
Trpm4, Tsc22d1, Tsg101, Tsga10, Tsga13, Tsnax, Tspan3, Tspan31, Tspan4, Tspan9, Tspo, Ttbk2, Ttc14, Ttc33, Ttc5, Ttll12, Ttll6, Tubb2a, Tubgcp3, Tufm, Tuft1, Txlna, Txlnb, Txndc11, Txnl1,
Txnrd1, Txnrd2, Tyk2, Uaca, Ubb, Ubc, Ube2h, Ube2j1, Ube2l6, Ube2o, Ube2t, Ube2v1, Ube2z, Ube3b, Ube3c, Ubl5, Ublcp1, Ubp1, Ubr2, Uchl3, Uckl1, Ucp2, Uevld, Ufc1, Ugdh,
Ugp2, Uhrf1, Ulk1, Ulk2, Unc5b, Upk2, Upk3b, Usf1, Usp11, Usp12, Usp2, Usp28, Usp33, Usp39, Usp47, Usp49, Usp53, Usp54, Utf1, Utrn, Uts2r, Uvrag, Vac14, Vamp2, Vapb,
Vasn, Vcl, Vcp, Vdac3, Vegfa, Vezf1, Vill, Vipr1, Vps37b, Vps4b, Vps72, Wac, Wdr19, Wdr33, Wdr4, Wdr45, Wdr5, Wdr75, Wdsub1, Wee1, Wfdc2, Wif1, Wnt10a, Wnt3a, Wnt5a,
Wnt9a, Wsb1, Wsb2, Xbp1, Xpc, Xpo1, Xpo6, Xrn1, Yars2, Ybx1, Ybx2, Yeats2, Yif1a, Yif1b, Yipf4, Ypel3, Ythdf3, Ywhab, Ywhag, Zbed4, Zc3h11a, Zc3hav1l, Zcchc8, Zcwpw1, Zdhhc17,
Zdhhc18, Zdhhc20, Zfp28, Zfp36l1, Zfp36l2, Zfp42, Zfp64, Zfp90, Zfp91, Zic2, Zic3, Zic5, Zkscan1, Zmat2, Zmiz1, Zmiz2, Zmym2, Zmynd10, Zp3, Zranb2, Sp2, Zswim1, Zswim3, Zwint, Zyx

Study: PMID:20176728
